microRNA set: RP11-467L20.10
Species: Homo sapiens
Database: miEAA, NPInter mature

microRNAs (1):
hsa-miR-106a-3p
